carnosine metabolic process
Schizosaccharomyces pombe, Gene Ontology annotations

The chemical reactions and pathways involving the dipeptide beta-alanyl-L-histidine (carnosine).

Identifier: GO:0035498
Synonyms: carnosine metabolism
Parent terms: is a amino acid metabolic process; is a carboxylic acid metabolic process
Aspect: biological process
Evidence codes: IBA biological aspect of ancestor

Genes annotated directly (1):
- SPOM_SPBC1778.07 (carnosine N-methyltransferase): involved in, IBA
